Histone deacetylase 3 (HDAC3)
Therapeutic Target Database, clinical trial target

Gene: HDAC3
Synonyms: SMAP45; RPD32; RPD3-2; HD3
Class: Carbon-nitrogen hydrolase
EC number: EC 3.5.1.98
Function: Gives a tag for epigenetic repression and plays an important role in transcriptional regulation, cell cycle progression and developmental events. Histone deacetylases act via the formation of large multiprotein complexes. Participates in the BCL6 transcriptional repressor activity by deacetylating the H3 'Lys-27' (H3K27) on enhancer elements, antagonizing EP300 acetyltransferase activity and repressing proximal gene expression. Probably participates in the regulation of transcription through its binding to the zinc-finger transcription factor YY1; increases YY1 repression activity. Required to repress transcription of the POU1F1 transcription factor. Acts as a molecular chaperone for shuttling phosphorylated NR2C1 to PML bodies for sumoylation. Contributes, together with XBP1 isoform 1, to the activation of NFE2L2-mediated HMOX1 transcription factor gene expression in a PI(3)K/mTORC2/Akt-dependent signaling pathway leading to endothelial cell (EC) survival under disturbed flow/oxidative stress. Regulates both the transcriptional activation and repression phases of the circadian clock in a deacetylase activity-independent manner. During the activation phase, promotes the accumulation of ubiquitinated ARNTL/BMAL1 at the E-boxes and during the repression phase, blocks FBXL3-mediated CRY1/2 ubiquitination and promotes the interaction of CRY1 and ARNTL/BMAL1. The NCOR1-HDAC3 complex regulates the circadian expression of the core clock gene ARTNL/BMAL1 and the genes involved in lipid metabolism in the liver. Responsible for the deacetylation of lysine residues on the N-terminal part of the core histones (H2A, H2B, H3 and H4), and some other non-histone substrates.

Drugs by highest clinical status
Phase 1/2: CHR-3996 (inhibitor)
Patented: PMID29671355-Compound-57 (inhibitor); Diaryl amine derivative 4 (inhibitor); PMID29671355-Compound-59 (inhibitor); PMID29671355-Compound-55 (inhibitor); PMID29671355-Compound-11 (inhibitor); PMID29671355-Compound-9 (inhibitor); PMID29671355-Compound-8 (inhibitor); PMID29671355-Compound-61 (inhibitor); PMID29671355-Compound-44 (inhibitor); PMID29671355-Compound-56 (inhibitor); PMID29671355-Compound-67 (inhibitor); PMID29671355-Compound-31 (inhibitor); PMID29671355-Compound-21 (inhibitor); PMID29671355-Compound-62 (inhibitor); PMID29671355-Compound-43 (inhibitor); PMID29671355-Compound-25 (inhibitor)
Investigative: RGFP966 (inhibitor); droxinostat (inhibitor)
